Phenotype: abnormal professional antigen presenting cell morphology
Species: Mus musculus
Database: Mouse Genome Informatics, Mammalian Phenotype annotations of single-gene genotypes
Description: any structural anomaly of a cell capable of processing and presenting lipid and protein antigens to T cells in order to initiate an immune response
Identifier: MP:0008195
Parent terms: is a abnormal immune system cell morphology
Child terms with annotated genes: abnormal macrophage morphology (450); abnormal dendritic cell morphology (141); abnormal mature B cell morphology (239)
Further genes annotated only to more specific terms: 706

Genes whose perturbation gives this phenotype (2):
- Cln3 (CLN3 lysosomal/endosomal transmembrane protein, battenin): Cln3<tm1Nbm>/Cln3<tm1Nbm> PMID:27101989
- Prss16 (serine protease 16 (thymus)): Prss16<tm1.1Mal>/Prss16<tm1.1Mal> PMID:19283781
